# CREBZF (CREB/ATF bZIP transcription factor)

Organism: Homo sapiens
Source: ChEA3 tissue library, urinary
Content: genes co-expressed with the factor in samples of this tissue

Co-expressed genes (300):
PRPF39, ZNF594, PRP4K, CEP295, RIF1, ZDHHC17, RBM39, HNRNPH1, DPY19L3, DOP1A, CCDC14, TUBE1, MED23, YTHDC2, TRMT11, BTAF1, GPR151, CHD1, RBM15, ASPM, DMTF1, ZFP30, NR2C1, WDR33, PHIP,
TASOR2, KNTC1, ZNF711, SRSF10, FANCM, FUBP1, ZNF227, THOC1, MDN1, ZNF181, ETNK1, RBM26, SREK1, CEP290, TCERG1, METTL3, TAS2R64P, BCLAF1, ZNF207, SENP6, CEP83, SRSF1, C2CD5, ATG2B, SHPRH,
ZNF221, ZNF780B, UBE3D, ZNF226, NSD1, VPS13A, NAA16, EDRF1, TPR, VWDE, ZNF45, MMS22L, ANKRD36, SRSF11, POLQ, XPO1, HNRNPU, DDX5, DUTP2, PANK3, ANAPC5, MTX3, TAS2R19, CEP78, PHF3,
TARBP1, ZSCAN12, TAS2R63P, BRIP1, TAS2R15P, POLR3E, CHRNG, ALG10B, TAS2R46, FBXL21P, U2SURP, DIDO1, RANBP2, BRCA2, DZIP1, DDX55, ANKRD36C, HELLS, ADGRV1, ATM, RP11-673D15.9, ZNF740, RLIM, ZBTB10, GEN1,
ALMS1, THOC2, RP11-22B23.1, PNISR, RP11-673D15.8, PTCD3, ADAMTS20, TAS2R43, CEP95, ZFYVE16, MGA, RTTN, ZNF529, PTAR1, CCNT1, MYSM1, MCM9, HAUS1P3, CLK4, ZBTB40, DNAH14, ICE2, HACE1, ZNF224, MON2,
TAS2R20, RP11-288K12.1, TRA2B, REV3L, SF3B1, ZKSCAN8, OGT, ZNF678, SMAD4, WDR27, FAN1, BRD8, TBX18, TEX15, SCAF8, NHLRC2, RBM12B, ZGRF1, NAPB, MPHOSPH9, ZFP62, DYNC2H1, SYCP2L, USP32P2, TAS2R30,
AFDN, SEPTIN14P12, INTS6L, DDX12P, FANCB, TMPO, CCP110, AC005307.3, ZNF251, FANCD2, IRS4, MARCHF6, SFPQ, NUP58, SRSF2, PDCD11, DGCR8, RANBP17, ZNF644, ZNF248, CPLANE1, CHD6, EWSR1, PHF20L1, OTUD3,
NAA25, ZNF155, ZNF507, TUT4, MED12L, ATRX, DDX3X, MAP3K7, PCF11, ZSCAN23, RP11-315D16.2, ADAM22, ZNF84, PCDH9, NAALAD2, RP11-86K22.1, SLC25A36, KNL1, RP11-746P2.3, RBM22P4, ZC3H11A, KHDC4, DICER1, ZNF776, SUGP2,
ZNF607, EPHA7, RBAK, MRE11, ZNF260, ANKRD36B, CENPF, ZNF300, CAND1, VHL, RP11-210N13.1, MACF1, TOP3B, SLF1, RPSAP13, LEMD3, FAM76B, DCP2, RP3-405J10.5, GTF3C3, USP45, TOGARAM1, KBTBD6, HERC2P2, MATR3,
PCNX1, KRR1, TIA1, RBM41, POLE, ZBTB26, CEP350, ERI2, OR2D3, WDR11, ZZZ3, MTMR4, SNX5, DCAF16, RFX6, CCDC150, KLHL15, APC, RPL17P19, JMY, CEP128, SKIC3, PCM1, MYH10, ZNF721,
LATS1, GOLGA8B, SMAD9, CTNNB1, OR10AD1, LRP1B, TUBGCP6, ZNF75D, HELZ, RP11-18B3.3, CHD8, SMC5, CPAP, ZDBF2, CCNL2, TXNDC16, TTC14, RP11-486G15.1, GCFC2, HEATR1, ZNF451, PPP1R9A, FBXO22, MTBP, SOCS4,
ZNF146, BPTF, RP11-351E7.2, MTCO3P15, RP11-801G16.2, PAN2, RAVER2, XPO4, MIB1, FZD3, MBTD1, RNF169, ZNF234, PRKDC, CEP152, FAM184A, EFL1P1, SLC25A27, ELP1, RP3-468K18.6, FAT3, GTF2H2, TAS2R31, ANAPC1, PHF10
